# myotonic dystrophy type 1

Organism: Danio rerio
Source: Alliance of Genome Resources disease annotations
Evidence codes: IEA electronic annotation

A myotonic disease that is characterized by progressive muscle wasting and weakness affecting the distal skeletal and smooth muscles of lower legs, hands, neck, and face along with myotonia and cataracts and has material basis in the autosomal dominant inheritance of the DMPK gene containing an expansion of a CTG trinucleotide repeat in the non-coding region.

Associated genes (15):
- mbnl3 (muscleblind-like splicing regulator 3): implicated via orthology, IEA based on mbl (Dme)
- acta1b (actin alpha 1, skeletal muscle b): implicated via orthology, IEA based on ACTA1 (Hsa)
- celf5a (cugbp, Elav-like family member 5a): implicated via orthology, IEA based on bru3 (Dme)
- celf5b (cugbp, Elav-like family member 5b): implicated via orthology, IEA based on bru3 (Dme)
- acta1a (actin alpha 1, skeletal muscle a): implicated via orthology, IEA based on ACTA1 (Hsa)
- celf1 (cugbp, Elav-like family member 1): implicated via orthology, IEA based on CELF1 (Hsa)
- celf3a (cugbp, Elav-like family member 3a): implicated via orthology, IEA based on bru3 (Dme)
- ldb3b (LIM domain binding 3b): marker via orthology, IEA based on LDB3 (Hsa)
- celf6 (CUGBP Elav-like family member 6): implicated via orthology, IEA based on bru3 (Dme)
- mbnl1 (muscleblind-like splicing regulator 1): implicated via orthology, IEA based on mbl (Dme)
- celf4 (CUGBP, Elav-like family member 4): implicated via orthology, IEA based on bru3 (Dme)
- six5 (SIX homeobox 5): implicated via orthology, IEA based on unc-39 (Cel)
- mbnl2 (muscleblind-like splicing regulator 2): implicated via orthology, IEA based on mbl (Dme)
- ldb3a (LIM domain binding 3a): marker via orthology, IEA based on LDB3 (Hsa)
- rbfox2 (RNA binding fox-1 homolog 2): marker via orthology, IEA based on RBFOX2 (Hsa)

Further genes annotated to more specific terms (2):
pitx2 hmgn2

Identifier: DOID:11722
Synonyms: congenital myotonic dystrophies; congenital myotonic dystrophy; DM; DM1; dystrophia myotonica; dystrophia myotonica 1
Parent terms: is a myotonic disease; is a Nervous System Heredodegenerative Disorders
Child terms with annotated genes: Axenfeld-Rieger syndrome type 1 (2)
